Relations of Homo sapiens ZNF776 in curated interaction databases, through Pathway Commons

ZNF776 interacts with CBX3 (BioGRID) [PMID 34079125]; CBX5 (BioGRID) [PMID 33961781]; CUL3 (BioGRID) [PMID 35563538]; H3-3A (BioGRID) [PMID 36089195]; H3-3B (BioGRID) [PMID 36089195]; KRTAP10-6 (IntAct/BioGRID) [PMID 32296183]; OPA1 (BioGRID) [PMID 33961781]; SIRT5 (BioGRID) [PMID 33961781]; TRIM24 (BioGRID) [PMID 33961781]; TRIM28 (BioGRID) [PMID 33961781]; TRIM33 (BioGRID) [PMID 33961781]; TRIM37 (BioGRID) [PMID 32908313]; TRIM39 (BioGRID) [PMID 33961781]; ZYG11A (BioGRID) [PMID 33961781].